Familial patent arterial duct
Homo sapiens, Orphanet rare diseases and associated genes

Familial patent arterial duct is a rare, genetic, non-syndromic, congenital anomaly of the great arteries characterized by the presence of an isolated patent arterial duct (PDA) (i.e. failure of closure of ductus arteriosis after birth) in several members of the same family. Clinical presentation is similar to the sporadic form and may range from neonatal-onset tachypnea, diaphoresis and failure to thrive to adult-onset atrial arrhythmia, signs and symptoms of heart failure and cyanosis limited to the lower extremities.

Identifier: ORPHA:466729
Parent terms: is a Arterial duct anomaly; is a Genetic vascular anomaly; is a Genetic cardiac anomaly

Associated genes (2):
- PRDM6 (PR/SET domain 6): disease-causing germline mutation(s) (loss of function), PMID:27181681
- TFAP2B (transcription factor AP-2 beta): disease-causing germline mutation(s), PMID:21643846
